Organism: Mus musculus
Source: miEAA, GO Annotations indirect mature

microRNAs (1):
- mmu-miR-15a-5p

microRNA set: regulation of microtubule binding (GO:1904526)
